GO term: potassium:proton antiporter activity
Species: Aspergillus nidulans FGSC A4
Database: Gene Ontology annotations
Description: Enables the transfer of a solute or solutes from one side of a membrane to the other according to the reaction: K+(in) + H+(out) = K+(out) + H+(in).
Identifier: GO:0015386
Synonyms: potassium:hydrogen antiporter activity
Parent terms: is a solute:potassium antiporter activity; is a metal cation:proton antiporter activity
Aspect: molecular function
Evidence codes: IBA biological aspect of ancestor; IEA electronic annotation

Genes annotated directly (4):
- ANIA_01290 (Kha1p): enables, IBA
- ANIA_00471 (protein vcxA): enables, IEA
- ANIA_02288 (bifunctional K:H/Na:H antiporter NHX1): enables, IBA; IEA
- ANIA_06986 (calcium/hydrogen antiporter): enables, IEA
